# Black hair 1747 5

Organism: Homo sapiens
Source: Enrichr library UK Biobank GWAS v1
Set type: genes mapped to variants associated with a trait
Resource: https://www.ukbiobank.ac.uk/tag/gwas/

Genes (84):
- ADGRV1 (adhesion G protein-coupled receptor V1)
- AKAP1 (A-kinase anchoring protein 1)
- AKAP12 (A-kinase anchoring protein 12)
- ANKRD11 (ankyrin repeat domain 11)
- AP1B1 (adaptor related protein complex 1 subunit beta 1)
- APBA2 (amyloid beta precursor protein binding family A member 2)
- ARL15 (ARF like GTPase 15)
- ASIP (agouti signaling protein)
- BNC2 (basonuclin zinc finger protein 2)
- BPIFA2 (BPI fold containing family A member 2)
- C11orf58 (chromosome 11 open reading frame 58)
- CCND1 (cyclin D1)
- CCND2 (cyclin D2)
- CDT1 (chromatin licensing and DNA replication factor 1)
- CFAP299 (cilia and flagella associated protein 299)
- CNBD2 (cyclic nucleotide binding domain containing 2)
- COMMD7 (COMM domain containing 7)
- CREB5 (cAMP responsive element binding protein 5)
- CTU2 (cytosolic thiouridylase subunit 2)
- CUL2 (cullin 2)
- DOCK8-AS1 (DOCK8 antisense RNA 1)
- EFCAB13 (EF-hand calcium binding domain 13)
- EPHA4 (EPH receptor A4)
- ERRFI1 (ERBB receptor feedback inhibitor 1)
- EZR (ezrin)
- FGF5 (fibroblast growth factor 5)
- FHIP1A (FHF complex subunit HOOK interacting protein 1A)
- FOSL2 (FOS like 2, AP-1 transcription factor subunit)
- FZD7 (frizzled class receptor 7)
- GOLGA8M (golgin A8 family member M)
- GRM5 (glutamate metabotropic receptor 5)
- HCK (HCK proto-oncogene, Src family tyrosine kinase)
- HERC2 (HECT and RLD domain containing E3 ubiquitin protein ligase 2)
- HOXC13 (homeobox C13)
- IL16 (interleukin 16)
- ILF3 (interleukin enhancer binding factor 3)
- IRF4 (interferon regulatory factor 4)
- ITGB3 (integrin subunit beta 3)
- KITLG (KIT ligand)
- KRT31 (keratin 31)
- KRT33A (keratin 33A)
- LHX2 (LIM homeobox 2)
- LRRIQ1 (leucine rich repeats and IQ motif containing 1)
- MAP3K1 (mitogen-activated protein kinase kinase kinase 1)
- MGAT4C (MGAT4 family member C)
- MKLN1 (muskelin 1)
- MROH8 (maestro heat like repeat family member 8)
- NCOA6 (nuclear receptor coactivator 6)
- NPLOC4 (NPL4 homolog, ubiquitin recognition factor)
- NT5C1B (5'-nucleotidase, cytosolic IB)
- OCA2 (OCA2 melanosomal transmembrane protein)
- PAX3 (paired box 3)
- POC1B (POC1 centriolar protein B)
- PPFIBP2 (PPFIB scaffold protein 2)
- PPP6R3 (protein phosphatase 6 regulatory subunit 3)
- PXMP4 (peroxisomal membrane protein 4)
- RAB5IF (RAB5 interacting factor)
- RELA (RELA proto-oncogene, NF-kB subunit)
- RUNX3 (RUNX family transcription factor 3)
- SIK1 (salt inducible kinase 1)
- SKAP1 (src kinase associated phosphoprotein 1)
- SLA2 (Src like adaptor 2)
- SLAIN1 (SLAIN family member 1)
- SLC24A4 (solute carrier family 24 member 4)
- SLC35F4 (solute carrier family 35 member F4)
- SLC45A2 (solute carrier family 45 member 2)
- SLC49A4 (solute carrier family 49 member 4)
- SNX16 (sorting nexin 16)
- SP2 (Sp2 transcription factor)
- SP6 (Sp6 transcription factor)
- TET2 (tet methylcytosine dioxygenase 2)
- TMTC3 (transmembrane O-mannosyltransferase targeting cadherins 3)
- TPCN2 (two pore segment channel 2)
- TRPS1 (transcriptional repressor GATA binding 1)
- TSPAN10 (tetraspanin 10)
- TUBB3 (tubulin beta 3 class III)
- TYR (tyrosinase)
- TYRP1 (tyrosinase related protein 1)
- UQCC1 (ubiquinol-cytochrome c reductase complex assembly factor 1)
- VCX2 (variable charge X-linked 2)
- ZBTB38 (zinc finger and BTB domain containing 38)
- ZC3H11D (zinc finger CCCH-type containing 11D)
- ZMIZ1 (zinc finger MIZ-type containing 1)
- ZNF831 (zinc finger protein 831)
